# MP_FOCAL_DORSAL_HAIR_LOSS

Organism: Mus musculus
Source: MSigDB 2026.2.Mm, Mammalian Phenotype Ontology

focal hair loss on the dorsal area of a rodent resulting in dorsal skin visible in a patch where hair loss occurs

Members (9):
Alx4, Awat2, Cc2d2a, Ctsl, Efemp2, Ercc2, Gata3, Krt71, Tars1

Exact source: MP:0010202
